Organism: Homo sapiens
Source: Harmonizome dataset HMDB Metabolites of Enzymes
Set type: metabolite
Association: protein-metabolite associations by manual literature curation
Measurement: association by literature curation

Genes (34):
APOB, MGLL, LIPG, P4HB, CPT1B, DGAT1, MOGAT2, PNLIPRP2, APOE, MOGAT3, APOA4, PNPLA3, CES1, CEL, APOC3, PNLIP, PNPLA4, LPL, LIPA, PNLIPRP1, SLC27A1, APOA1, CD36, CPT2, MOGAT1,
CPT1A, CETP, LIPE, MTTP, APOA5, PLB1, DGAT2, LIPC, LIPF

Gene list: TG(14:1(9Z)/20:2n6/18:1(9Z))
Link: http://www.hmdb.ca/metabolites/HMDB48118
